GO term: cell differentiation
Species: Mus musculus
Database: Gene Ontology annotations
Description: The cellular developmental process in which a relatively unspecialized cell, e.g. embryonic or regenerative cell, acquires specialized structural and/or functional features that characterize a specific cell. Differentiation includes the processes involved in commitment of a cell to a specific fate and its subsequent development to the mature state.
Identifier: GO:0030154
Parent terms: is a cellular developmental process
Child terms with annotated genes: vasculogenesis (93); osteoblast differentiation (123); inner cell mass cell differentiation (10); trophectodermal cell differentiation (24); chondrocyte differentiation (87); hematopoietic progenitor cell differentiation (149); leukocyte differentiation (493); oocyte differentiation (61); glial cell differentiation (237); ectodermal cell differentiation (6); neuroblast differentiation (5); cell differentiation in spinal cord (64); cell differentiation in hindbrain (34); hypothalamus cell differentiation (14); neurogenesis (1568); myeloid cell differentiation (353); neuron differentiation (1276); epithelial cell differentiation (688); Leydig cell differentiation (13); cardiocyte differentiation (162); skeletal muscle cell differentiation (70); endodermal cell differentiation (38); tendon cell differentiation (3); myofibroblast differentiation (4); muscle cell differentiation (350); cell fate commitment (282); fat cell differentiation (157); myoblast differentiation (43); mesodermal cell differentiation (23); cell development (2751); spermatid differentiation (340); mesenchymal cell differentiation (171); stem cell differentiation (189); pigment cell differentiation (33); notochord cell differentiation (1); somatotropin secreting cell differentiation (4); corticotropin hormone secreting cell differentiation (3); transdifferentiation (11); lung cell differentiation (33); chondroblast differentiation (5); cell differentiation involved in salivary gland development (5); cell differentiation involved in embryonic placenta development (31); chorionic trophoblast cell differentiation (7); cell differentiation involved in kidney development (50); renal filtration cell differentiation (24); G1 to G0 transition involved in cell differentiation (5); foam cell differentiation (8); pericyte cell differentiation (11)
Aspect: biological process
Further genes annotated only to more specific terms: 3546
Evidence codes: IBA biological aspect of ancestor; IDA direct assay; IEA electronic annotation; IGI genetic interaction; IMP mutant phenotype; ISO sequence orthology; ISS sequence or structural similarity; NAS non-traceable author statement; TAS traceable author statement

Genes annotated directly (132):
- 4931414P19Rik (RIKEN cDNA 4931414P19 gene): acts upstream of or within, IMP (part of thyroid gland development) PMID:28230092
- Acer1 (alkaline ceramidase 1): involved in, IEA; ISO
- Acvr1c (activin A receptor, type IC): involved in, ISS; ISO; IEA
- Adamdec1 (ADAM-like, decysin 1): acts upstream of or within, IMP (occurs in gut mucosa) PMID:35085231
- Alkbh1 (alkB homolog 1, histone H2A dioxygenase): acts upstream of or within, IMP PMID:18163532
- Arnt (aryl hydrocarbon receptor nuclear translocator): acts upstream of or within, IMP PMID:16287860
- Arpp21 (cyclic AMP-regulated phosphoprotein, 21): acts upstream of or within, IMP PMID:38467629
- Ascl1 (achaete-scute family bHLH transcription factor 1): acts upstream of or within, IMP (occurs in lung; results in acquisition of features of neuroendocrine cell) PMID:10952889
- Ascl2 (achaete-scute family bHLH transcription factor 2): acts upstream of or within, IMP (occurs in extraembryonic component; results in acquisition of features of trophoblast cell) PMID:8090202
- Atoh1 (atonal bHLH transcription factor 1): acts upstream of or within, IMP (occurs in organ of Corti; results in acquisition of features of supporting cell) PMID:15543141
- Atraid (all-trans retinoic acid induced differentiation factor): acts upstream of or within, IMP PMID:32434850
- Bhlha15 (basic helix-loop-helix family, member a15): acts upstream of or within, IGI with Bhlha15 PMID:19013146
- Bmp6 (bone morphogenetic protein 6): acts upstream of or within, IMP (results in acquisition of features of retinal ganglion cell) PMID:14623245
- Bmpr1a (bone morphogenetic protein receptor, type 1A): acts upstream of or within, IGI with Bmpr1b (occurs in future spinal cord; results in acquisition of features of interneuron) PMID:15469980; ISO | involved in, IBA
- Bmpr1b (bone morphogenetic protein receptor, type 1B): acts upstream of or within, IMP (occurs in lens fiber; results in acquisition of features of crystallin accumulating cell) PMID:12117821; IGI with Bmpr1a (occurs in future spinal cord; results in acquisition of features of interneuron) PMID:15469980 | involved in, IBA
- Bmpr2 (bone morphogenetic protein receptor type 2): acts upstream of or within, ISO | involved in, IEA; ISO
- Bpifb4 (BPI fold containing family B, member 4): acts upstream of or within, ISS (occurs in pericyte) PMID:36635236
- Braf (B-Raf proto-oncogene, serine/threonine kinase): acts upstream of or within, IGI with Raf1 (occurs in mouse) PMID:10704835
- Cand1 (cullin associated and neddylation disassociated 1): involved in, ISS; IEA; ISO
- Ccn2 (cellular communication network factor 2): acts upstream of or within, IDA (results in acquisition of features of chondrocyte) PMID:15305294
- Cd2ap (CD2-associated protein): acts upstream of or within, IGI with Cd2ap PMID:19013146
- Cdx2 (caudal type homeobox 2): acts upstream of or within, IMP (occurs in trophectoderm; results in acquisition of features of trophectodermal cell) PMID:15788452 | involved in, IBA
- Chrdl2 (chordin-like 2): acts upstream of or within, IDA (results in acquisition of features of chondrocyte) PMID:14660436 | involved in, IBA
- Cox6b2 (cytochrome c oxidase subunit 6B2): acts upstream of or within, IMP (occurs in trophoblast cell) PMID:36250984
- Creb1 (cAMP responsive element binding protein 1): involved in, ISO; IEA
- Cripto (cripto, EGF-CFC family member): involved in, TAS PMID:11857442
- Ctnnb1 (catenin beta 1): acts upstream of or within, IMP (occurs in intestinal villus; results in acquisition of features of goblet cell) PMID:15131783; IMP (occurs in pancreas; results in acquisition of features of acinar cell) PMID:16192304
- Ddx41 (DEAD box helicase 41): involved in, ISS; IEA; ISO
- Dhcr7 (7-dehydrocholesterol reductase): acts upstream of or within, IMP (occurs in lung; results in acquisition of features of epithelial cell of lung) PMID:15005800
- Dlx1 (distal-less homeobox 1): acts upstream of or within, IMP (occurs in telencephalon; results in acquisition of features of neuroblast (sensu Vertebrata)) PMID:12397111 | involved in, IBA
- Dlx2 (distal-less homeobox 2): acts upstream of or within, IMP (occurs in telencephalon; results in acquisition of features of neuroblast (sensu Vertebrata)) PMID:12397111 | involved in, IBA
- Eid1 (EP300 interacting inhibitor of differentiation 1): involved in, ISS; IEA; ISO
- Eomes (eomesodermin): acts upstream of or within, IMP (occurs in trophectoderm; results in acquisition of features of trophoblast cell) PMID:10716450; IMP (occurs in trophectoderm; results in acquisition of features of trophoblast cell) PMID:15788452
- Epas1 (endothelial PAS domain protein 1): acts upstream of or within, IGI with Hif1a PMID:16287860
- Etv6 (ets variant 6): acts upstream of or within, IDA PMID:12527908 | involved in, IBA; IEA
- Ext2 (exostosin glycosyltransferase 2): acts upstream of or within, IMP (results in acquisition of features of hypertrophic chondrocyte) PMID:16236767
- Fancb (Fanconi anemia, complementation group B): acts upstream of or within, IMP (occurs in primordial germ cell) PMID:35596251
- Fgf20 (fibroblast growth factor 20): acts upstream of or within, IMP PMID:18524904
- Fgfr3 (fibroblast growth factor receptor 3): acts upstream of or within, IMP (occurs in organ of Corti; results in acquisition of features of pillar cell) PMID:12417662; IMP (occurs in organ of Corti; results in acquisition of features of cochlear outer hair cell) PMID:17557302; IMP (occurs in organ of Corti; results in acquisition of features of Deiter's cell) PMID:17557302; IMP (occurs in organ of Corti; results in acquisition of features of pillar cell) PMID:17557302
- Foxa2 (forkhead box A2): acts upstream of or within, TAS (occurs in primitive streak) PMID:26494787 | involved in, IBA
- Foxn4 (forkhead box N4): acts upstream of or within, IMP (occurs in retina; results in acquisition of features of amacrine cell) PMID:15363391
- Gata2 (GATA binding protein 2): acts upstream of or within, IMP (occurs in pituitary gland; results in acquisition of features of gonadtroph) PMID:16543408; IMP (occurs in pituitary gland; results in acquisition of features of thyrotroph) PMID:16543408 | involved in, IEA
- Gcm2 (glial cells missing homolog 2): acts upstream of or within, IMP (occurs in foregut gland; results in acquisition of features of chief cell of parathyroid gland) PMID:17382312
- Ggnbp2 (gametogenetin binding protein 2): acts upstream of or within, IDA (occurs in trophoblast cell) PMID:26764350 | involved in, IBA
- Gli2 (GLI-Kruppel family member GLI2): acts upstream of or within, IMP (occurs in neural tube floor plate) PMID:9636069; IMP (occurs in neural tube lateral wall) PMID:9655799
- Gna12 (guanine nucleotide binding protein, alpha 12): acts upstream of or within, IDA PMID:9305907
- Gna13 (guanine nucleotide binding protein, alpha 13): acts upstream of or within, IDA PMID:9305907
- Grb2 (growth factor receptor bound protein 2): acts upstream of or within, IMP (occurs in primitive endoderm; results in acquisition of features of endodermal cell) PMID:16908534
- Hand1 (heart and neural crest derivatives expressed 1): acts upstream of or within, IGI with Sox15 (results in acquisition of features of trophoblast cell) PMID:16759287
- Hes6 (hairy and enhancer of split 6): acts upstream of or within, IDA PMID:11959828
- Hhex (hematopoietically expressed homeobox): involved in, IBA; ISO; IEA
- Hif1a (hypoxia inducible factor 1, alpha subunit): acts upstream of or within, IMP (results in acquisition of features of chondrocyte) PMID:15073147; IGI with Epas1 PMID:16287860
- Hnf4a (hepatic nuclear factor 4, alpha): involved in, IBA; ISO
- Hsd17b7 (hydroxysteroid (17-beta) dehydrogenase 7): acts upstream of or within, IMP (occurs in central nervous system) PMID:21515572
- Igsf3 (immunoglobulin superfamily, member 3): acts upstream of or within, IMP (occurs in granule cell) PMID:27328461
- Ihh (Indian hedgehog): acts upstream of or within, IDA (occurs in tibia; results in acquisition of features of columnar chondrocyte) PMID:15951842
- Il11ra1 (interleukin 11 receptor subunit alpha 1): acts upstream of or within, ISO
- Il11ra2 (interleukin 11 receptor subunit alpha 2): acts upstream of or within, ISO
- Il6st (interleukin 6 signal transducer): acts upstream of or within, ISO
- Ildr2 (immunoglobulin-like domain containing receptor 2): acts upstream of or within, IMP (occurs in pancreas) PMID:18654634
- Insm1 (insulinoma-associated 1): acts upstream of or within, IMP (occurs in pancreas; results in acquisition of features of type B pancreatic cell) PMID:16511571; IMP (occurs in pancreas; results in acquisition of features of pancreatic A cell) PMID:16511571 | involved in, IEA
- Itih5 (inter-alpha-trypsin inhibitor, heavy chain 5): acts upstream of or within, IMP (occurs in stem cell; occurs in adipose tissue) PMID:39198923
- Jag2 (jagged 2): involved in, IEA; ISO
- Jak1 (Janus kinase 1): acts upstream of or within, ISO | involved in, IBA
- Jak2 (Janus kinase 2): acts upstream of or within, IMP PMID:11821424
- Jhy (junctional cadherin complex regulator): acts upstream of or within, IMP (occurs in radial glial cell; occurs in brain ventricle; results in maturation of ependymal cell) PMID:29211732
- Kctd11 (potassium channel tetramerisation domain containing 11): acts upstream of or within, IDA (results in acquisition of features of neuron) PMID:12186855
- Kdm1a (lysine (K)-specific demethylase 1A): acts upstream of or within, IMP (occurs in future neurohypophysis) PMID:17392792
- Kit (Kit proto-oncogene receptor tyrosine kinase): acts upstream of or within, TAS PMID:12140361
- Klf4 (Kruppel-like transcription factor 4 (gut)): acts upstream of or within, IMP (occurs in conjunctival sac; results in acquisition of features of goblet cell) PMID:17060454
- Lhx1 (LIM homeobox protein 1): acts upstream of or within, IMP (occurs in primitive streak) PMID:26494787
- Lhx3 (LIM homeobox protein 3): acts upstream of or within, IMP (occurs in future neurohypophysis; results in acquisition of features of somatotropin secreting cell) PMID:8638120; IMP (occurs in future neurohypophysis; results in acquisition of features of prolactin secreting cell) PMID:8638120; IMP (occurs in future neurohypophysis; results in acquisition of features of thyrotroph) PMID:8638120
- Mitf (melanogenesis associated transcription factor): acts upstream of or within, IMP (occurs in skin; results in acquisition of features of melanoblast) PMID:9199364
- Myh9 (myosin, heavy polypeptide 9, non-muscle): involved in, IMP (results in acquisition of features of endodermal cell) PMID:15292239
- Nanog (Nanog homeobox): acts upstream of or within, IMP (occurs in trophectoderm) PMID:21874018 | involved in, IBA
- Nhs (NHS actin remodeling regulator): acts upstream of or within, IMP (occurs in lens) PMID:8282045
- Nkx2-2 (NK2 homeobox 2): acts upstream of or within, IMP PMID:14970313; IMP (occurs in duodenum; results in acquisition of features of neuroendocrine cell) PMID:18987169 | involved in, IBA
- Nkx2-5 (NK2 homeobox 5): acts upstream of or within, IGI with Nkx2-6 (occurs in pharynx epithelium; results in acquisition of features of epithelial cell) PMID:11390666 | involved in, IBA
- Nkx2-6 (NK2 homeobox 6): acts upstream of or within, IGI with Nkx2-5 (occurs in pharynx epithelium; results in acquisition of features of epithelial cell) PMID:11390666 | involved in, IBA
- Nkx6-1 (NK6 homeobox 1): acts upstream of or within, IGI with Nkx6-2 (occurs in pancreas; results in acquisition of features of pancreatic A cell) PMID:15944193; IMP (occurs in pancreas; results in acquisition of features of type B pancreatic cell) PMID:15944193 | involved in, IBA
- Nkx6-2 (NK6 homeobox 2): acts upstream of or within, IGI with Nkx6-1 (occurs in pancreas; results in acquisition of features of pancreatic A cell) PMID:15944193 | involved in, IBA
- Notch1 (notch 1): acts upstream of or within, IMP (occurs in spinal cord; results in acquisition of features of oligodendrocyte) PMID:12186854; IMP PMID:14657333 | involved in, IEA
- Nr0b1 (nuclear receptor subfamily 0, group B, member 1): acts upstream of or within, IGI with Nr5a1 (occurs in gonad; results in acquisition of features of Sertoli cell) PMID:15829514; IGI with Nr5a1 (occurs in testis; results in acquisition of features of Leydig cell) PMID:15829514; IMP (results in acquisition of features of endodermal cell) PMID:16466956
- Nr5a1 (nuclear receptor subfamily 5, group A, member 1): acts upstream of or within, IGI with Nr0b1 (occurs in gonad; results in acquisition of features of Sertoli cell) PMID:15829514; IGI with Nr0b1 (occurs in testis; results in acquisition of features of Leydig cell) PMID:15829514
- Onecut1 (one cut domain, family member 1): acts upstream of or within, IMP (occurs in pancreas; results in acquisition of features of type B pancreatic cell) PMID:10825208; IMP (occurs in pancreas; results in acquisition of features of pancreatic A cell) PMID:10825208; IMP (occurs in endocrine pancreas; results in acquisition of features of type B pancreatic cell) PMID:10825208; IMP (occurs in endocrine pancreas; results in acquisition of features of pancreatic A cell) PMID:10825208; 2 more
- Osr1 (odd-skipped related transcription factor 1): involved in, IGI with Osr2 PMID:21262216
- Osr2 (odd-skipped related 2): involved in, IGI with Osr1 PMID:21262216
- Otx2 (orthodenticle homeobox 2): acts upstream of or within, IMP (occurs in pineal gland; results in acquisition of features of pinealocyte) PMID:14625556; TAS (occurs in primitive streak) PMID:26494787
- Pax6 (paired box 6): acts upstream of or within, IMP (occurs in pancreas; results in acquisition of features of glucagon secreting cell) PMID:15031110; IMP (occurs in habenula) PMID:24528677
- Pax8 (paired box 8): acts upstream of or within, IMP (occurs in thyroid gland left lobe colloid-filled follicles; results in acquisition of features of follicle cell of egg chamber) PMID:9590297; IMP (occurs in thyroid gland right lobe colloid-filled follicles; results in acquisition of features of follicle cell of egg chamber) PMID:9590297
- Pdx1 (pancreatic and duodenal homeobox 1): acts upstream of or within, IMP (occurs in stomach; results in acquisition of features of enteroendocrine cell) PMID:16418487; IMP (occurs in duodenum; results in acquisition of features of enteroendocrine cell) PMID:16418487; IMP (occurs in islets of Langerhans; results in acquisition of features of type B pancreatic cell) PMID:16418487 | involved in, ISO; IEA
- Pou2f3 (POU domain, class 2, transcription factor 3): involved in, IMP PMID:29216297
- Pou5f1 (POU domain, class 5, transcription factor 1): acts upstream of or within, IMP (occurs in endoderm) PMID:21874018
- Ppard (peroxisome proliferator activator receptor delta): acts upstream of or within, IDA (results in acquisition of features of trophoblast cell) PMID:16581799; IMP (results in acquisition of features of trophoblast cell) PMID:16581799 | involved in, IBA
- Ptf1a (pancreas specific transcription factor, 1a): acts upstream of or within, IMP (occurs in neural retina; results in acquisition of features of amacrine cell) PMID:17301087; IMP (occurs in neural retina; results in acquisition of features of retina horizontal cell) PMID:17301087
- Ptpn6 (protein tyrosine phosphatase, non-receptor type 6): involved in, ISS; IBA; IEA; ISO
- Raf1 (Raf1 proto-oncogene, serine/threonine kinase): acts upstream of or within, IGI with Braf (occurs in mouse) PMID:10704835
- Rhoa (ras homolog family member A): acts upstream of or within, IDA PMID:11877460
- Ror2 (receptor tyrosine kinase-like orphan receptor 2): acts upstream of or within, IMP (occurs in forelimb bud; results in acquisition of features of chondrocyte) PMID:14745966
- Rorc (RAR-related orphan receptor gamma): acts upstream of or within, IMP PMID:14691482
- Ros1 (Ros1 proto-oncogene, receptor tyrosine kinase): involved in, IDA PMID:11266449
- Rps7 (ribosomal protein S7): acts upstream of or within, IMP (occurs in embryo; results in acquisition of features of migratory neural crest cell) PMID:15384171
- Rxfp1 (relaxin/insulin-like family peptide receptor 1): acts upstream of or within, IMP (results in acquisition of features of myofibroblast cell) PMID:19073841
- Scx (scleraxis scleraxis bHLH transcription factor): involved in, IMP PMID:18802027
- Sh2b3 (SH2B adaptor protein 3): acts upstream of or within, IMP (occurs in embryo; results in acquisition of features of hematopoietic stem cell) PMID:14612394
- Smad5 (SMAD family member 5): involved in, IBA; IEA; ISO
- Smarcb1 (SWI/SNF related BAF chromatin remodeling complex subunit B1): acts upstream of or within, IMP (occurs in liver; results in acquisition of features of hepatocyte) PMID:16138077
- Smurf1 (SMAD specific E3 ubiquitin protein ligase 1): involved in, ISO; ISS PMID:10458166
- Sohlh1 (spermatogenesis and oogenesis specific basic helix-loop-helix 1): acts upstream of or within, IMP (occurs in testis; results in acquisition of features of spermatocyte) PMID:16564520 | involved in, IDA PMID:22056784
- Sohlh2 (spermatogenesis and oogenesis specific basic helix-loop-helix 2): involved in, IDA PMID:22056784; IBA
- Sox10 (SRY (sex determining region Y)-box 10): acts upstream of or within, IMP PMID:11799060
- Sox15 (SRY (sex determining region Y)-box 15): acts upstream of or within, IGI with Hand1 (results in acquisition of features of trophoblast cell) PMID:16759287
- Sox9 (SRY (sex determining region Y)-box 9): acts upstream of or within, IMP (results in acquisition of features of chondrocyte) PMID:12414734
- Srrm4 (serine/arginine repetitive matrix 4): involved in, IMP PMID:19737518
- Ssbp3 (single-stranded DNA binding protein 3): acts upstream of or within, TAS (occurs in primitive streak) PMID:26494787
- Strap (serine/threonine kinase receptor associated protein): involved in, IMP PMID:29781215; IMP (part of anatomical structure development; results in acquisition of features of neuron) PMID:33230114
- Stx2 (syntaxin 2): acts upstream of or within, IDA (occurs in mural trophectoderm; results in acquisition of features of trophoblast cell) PMID:15685636
- Tbx18 (T-box18): acts upstream of or within, IMP (occurs in spiral ligament; results in acquisition of features of circulating fibrocyte) PMID:18353863; IMP (occurs in stria vascularis; results in acquisition of features of basal cell) PMID:18353863
- Tfap2c (transcription factor AP-2, gamma): acts upstream of or within, IMP (occurs in allantois; results in acquisition of features of epithelial cell) PMID:11940672; IMP (occurs in chorion; results in acquisition of features of epithelial cell) PMID:11940672
- Tff1 (trefoil factor 1): acts upstream of or within, IMP (occurs in stomach mucosa) PMID:8824193
- Tfip11 (tuftelin interacting protein 11): involved in, NAS PMID:11063033
- Tmtc3 (transmembrane and tetratricopeptide repeat containing 3): acts upstream of or within, IMP PMID:21956870
- Trp63 (transformation related protein 63): acts upstream of or within, IMP (occurs in prostate gland; results in acquisition of features of basal cell) PMID:15371309
- Tsg101 (tumor susceptibility gene 101): acts upstream of or within, IDA PMID:11943869
- Twist1 (twist basic helix-loop-helix transcription factor 1): acts upstream of or within, IMP (occurs in forelimb bud mesenchyme; results in acquisition of features of mesenchymal stem cell) PMID:12142027; IMP (occurs in hindlimb bud mesenchyme; results in acquisition of features of mesenchymal stem cell) PMID:12142027
- Twsg1 (twisted gastrulation BMP signaling modulator 1): acts upstream of or within, IMP (occurs in tail vertebral cartilage condensation; results in acquisition of features of chondrocyte) PMID:14681194
- Ugcg (UDP-glucose ceramide glucosyltransferase): involved in, IMP PMID:10430909
- Uhrf2 (ubiquitin-like, containing PHD and RING finger domains 2): involved in, IEA; ISS PMID:14741369
- Vax1 (ventral anterior homeobox 1): acts upstream of or within, IMP (occurs in brain subventricular zone; results in acquisition of features of ependymal cell) PMID:15590934; IMP (occurs in brain subventricular zone; results in acquisition of features of astrocyte) PMID:15590934
- Wnt4 (WNT family member 4): acts upstream of or within, IMP (occurs in gonad; results in acquisition of features of Sertoli cell) PMID:15581876
- Zic2 (zinc finger protein of the cerebellum 2): acts upstream of or within, IMP (occurs in embryo; results in acquisition of features of migratory neural crest cell) PMID:15384171
- Zic5 (zinc finger protein of the cerebellum 5): acts upstream of or within, IMP (occurs in facial neural crest; results in acquisition of features of migratory cranial neural crest cell) PMID:15136147

Genes annotated directly: involved in, IBA (148):
- Gsk3b (glycogen synthase kinase 3 beta)
- Mef2b (myocyte enhancer factor 2B)
- Sox7 (SRY (sex determining region Y)-box 7)
- Fev (FEV transcription factor, ETS family member)
- Nr2f6 (nuclear receptor subfamily 2, group F, member 6)
- Ddx4 (DEAD box helicase 4)
- Tgfb1 (transforming growth factor, beta 1)
- Elf5 (E74-like factor 5)
- Nr2f2 (nuclear receptor subfamily 2, group F, member 2)
- Thra (thyroid hormone receptor alpha)
- Foxc1 (forkhead box C1)
- Nr1d2 (nuclear receptor subfamily 1, group D, member 2)
- Hck (Hck proto-oncogene, Src family tyrosine kinase)
- Nkx2-9 (NK2 homeobox 9)
- Nr1h4 (nuclear receptor subfamily 1, group H, member 4)
- Etv3 (ets variant 3)
- Nkx2-3 (NK2 homeobox 3)
- Elf4 (E74 like ETS transcription factor 4)
- Obox7 (oocyte specific homeobox 7)
- Etv1 (ets variant 1)
- Erg (ETS transcription factor)
- Eya3 (EYA transcriptional coactivator and phosphatase 3)
- Mxra8 (matrix-remodelling associated 8)
- Spi1 (Spi-1 proto-oncogene)
- Bsx (brain specific homeobox)
- Spic (Spi-C transcription factor (Spi-1/PU.1 related))
- Fst (follistatin)
- Nhsl3 (NHS like 3)
- Obox1 (oocyte specific homeobox 1)
- Ppara (peroxisome proliferator activated receptor alpha)
- Cav2 (caveolin 2)
- Foxb2 (forkhead box B2)
- Foxa3 (forkhead box A3)
- Ets1 (Ets proto-oncogene 1, transcription factor)
- Smad1 (SMAD family member 1)
- Nkx3-1 (NK3 homeobox 1)
- Foxs1 (forkhead box S1)
- Ilk (integrin linked kinase)
- Eya2 (EYA transcriptional coactivator and phosphatase 2)
- Elk3 (ETS transcription factor ELK3)
- Foxc2 (forkhead box C2)
- Rxra (retinoid X receptor alpha)
- Foxl1 (forkhead box L1)
- Fli1 (Fli1 proto-oncogene, ETS transcription factor)
- Nr1i2 (nuclear receptor subfamily 1, group I, member 2)
- Nkx2-4 (NK2 homeobox 4)
- Obox6 (oocyte specific homeobox 6)
- Pparg (peroxisome proliferator activated receptor gamma)
- Nhsl1 (NHS like 1)
- Foxq1 (forkhead box Q1)
- Nr1h3 (nuclear receptor subfamily 1, group H, member 3)
- Smad7 (SMAD family member 7)
- Foxd4 (forkhead box D4)
- Foxl2 (forkhead box L2)
- Nr2c1 (nuclear receptor subfamily 2, group C, member 1)
- Nkx6-3 (NK6 homeobox 3)
- Nkx2-1 (NK2 homeobox 1)
- Hnf4g (hepatocyte nuclear factor 4, gamma)
- Elk4 (ETS transcription factor ELK4)
- Smad2 (SMAD family member 2)
- Nodal (nodal growth differentiation factor)
- Smad9 (SMAD family member 9)
- Erfl (ETS repressor factor like)
- Foxe3 (forkhead box E3)
- Smad4 (SMAD family member 4)
- Fstl5 (follistatin-like 5)
- Src (src proto-oncogene, non-receptor tyrosine kinase)
- Elf2 (E74-like factor 2)
- Rara (retinoic acid receptor, alpha)
- Dlx6 (distal-less homeobox 6)
- Foxa1 (forkhead box A1)
- Erf (Ets2 repressor factor)
- Jak3 (Janus kinase 3)
- Gabpa (GA repeat binding protein, alpha)
- Fgr (FGR proto-oncogene, Src family tyrosine kinase)
- Mef2d (myocyte enhancer factor 2D)
- Rxrg (retinoid X receptor gamma)
- Foxd1 (forkhead box D1)
- Cav1 (caveolin 1, caveolae protein)
- Obox3 (oocyte specific homeobox 3)
- D1Pas1 (DNA segment, Chr 1, Pasteur Institute 1)
- Blk (Blk proto-oncogene, Src family tyrosine kinase)
- Rarg (retinoic acid receptor, gamma)
- Spib (Spi-B transcription factor (Spi-1/PU.1 related))
- Nr2c2 (nuclear receptor subfamily 2, group C, member 2)
- Obox8 (oocyte specific homeobox 8)
- Rbl1 (RB transcriptional corepressor like 1)
- Tyk2 (tyrosine kinase 2)
- Nrg1 (neuregulin 1)
- Foxb1 (forkhead box B1)
- Rbl2 (RB transcriptional corepressor like 2)
- Nr1d1 (nuclear receptor subfamily 1, group D, member 1)
- Srms (src-related kinase lacking C-terminal regulatory tyrosine and N-terminal myristylation sites)
- Ddx3y (DEAD box helicase 3, Y-linked)
- Smad3 (SMAD family member 3)
- Spdef (SAM pointed domain containing ets transcription factor)
- Foxi1 (forkhead box I1)
- Etv3l (ets variant 3-like)
- Cdx4 (caudal type homeobox 4)
- Nr1h5 (nuclear receptor subfamily 1, group H, member 5)
- Fstl1 (follistatin-like 1)
- Smad6 (SMAD family member 6)
- Etv4 (ets variant 4)
- Elf1 (E74 like ETS transcription factor 1)
- Obox5 (oocyte specific homeobox 5)
- Obox2 (oocyte specific homeobox 2)
- Nkx1-1 (NK1 homeobox 1)
- Fstl3 (follistatin-like 3)
- Nr2e1 (nuclear receptor subfamily 2, group E, member 1)
- Tmeff2 (transmembrane protein with EGF-like and two follistatin-like domains 2)
- Acvrl1 (activin A receptor, type II-like 1)
- Rarb (retinoic acid receptor, beta)
- Etv2 (ets variant 2)
- Ddx3x (DEAD box helicase 3, X-linked)
- Dlx5 (distal-less homeobox 5)
- Fstl4 (follistatin-like 4)
- Rb1 (RB transcriptional corepressor 1)
- Acvr1 (activin A receptor, type 1)
- Nhsl2 (NHS like 2)
- Ptk6 (PTK6 protein tyrosine kinase 6)
- Eya1 (EYA transcriptional coactivator and phosphatase 1)
- Nkx3-2 (NK3 homeobox 2)
- Foxd3 (forkhead box D3)
- Zfpm2 (zinc finger protein, multitype 2)
- Foxd2 (forkhead box D2)
- Nr2f1 (nuclear receptor subfamily 2, group F, member 1)
- Eya4 (EYA transcriptional coactivator and phosphatase 4)
- Foxe1 (forkhead box E1)
- Foxi2 (forkhead box I2)
- Foxl3 (forkhead box L3)
- Nr1i3 (nuclear receptor subfamily 1, group I, member 3)
- Cdx1 (caudal type homeobox 1)
- Rxrb (retinoid X receptor beta)
- Thrb (thyroid hormone receptor beta)
- Elk1 (ETS transcription factor ELK1)
- Gsk3a (glycogen synthase kinase 3 alpha)
- Fyn (Fyn proto-oncogene, Src family tyrosine kinase)
- Dlx4 (distal-less homeobox 4)
- Chrdl1 (chordin-like 1)
- Etv5 (ets variant 5)
- Ehf (ets homologous factor)
- Sry (sex determining region of Chr Y)
- Nkx1-2 (NK1 homeobox 2)
- Elf3 (E74-like factor 3)
- Ets2 (Ets proto-oncogene 2, transcription factor)
- Vdr (vitamin D (1,25-dihydroxyvitamin D3) receptor)
- Nr1h2 (nuclear receptor subfamily 1, group H, member 2)
- Yes1 (YES proto-oncogene 1, Src family tyrosine kinase)

Genes annotated directly: involved in, IEA (58):
- Wnt7a (WNT family member 7A)
- Lef1 (lymphoid enhancer binding factor 1)
- Notch4 (notch 4)
- Dlg5 (discs large MAGUK scaffold protein 5)
- Tie1 (tyrosine kinase with immunoglobulin-like and EGF-like domains 1)
- Sema4g (sema domain, immunoglobulin domain (Ig), transmembrane domain (TM) and short cytoplasmic domain, (semaphorin) 4G)
- Col6a1 (collagen, type VI, alpha 1)
- Jam2 (junction adhesion molecule 2)
- Hspg2 (perlecan (heparan sulfate proteoglycan 2))
- Vtn (vitronectin)
- Id2 (inhibitor of DNA binding 2)
- Ptk2 (PTK2 protein tyrosine kinase 2)
- Jam3 (junction adhesion molecule 3)
- Casp8 (caspase 8)
- F11r (F11 receptor)
- Id3 (inhibitor of DNA binding 3)
- Wnt7b (WNT family member 7B)
- Ppdpf (pancreatic progenitor cell differentiation and proliferation factor)
- Itga3 (integrin alpha 3)
- Dll4 (delta like canonical Notch ligand 4)
- Notch3 (notch 3)
- Zfp37 (zinc finger protein 37)
- Dchs2 (dachsous cadherin related 2)
- Id4 (inhibitor of DNA binding 4)
- Apaf1 (apoptotic peptidase activating factor 1)
- Cd9 (CD9 antigen)
- Gas6 (growth arrest specific 6)
- Fgf10 (fibroblast growth factor 10)
- Sema3c (sema domain, immunoglobulin domain (Ig), short basic domain, secreted, (semaphorin) 3C)
- Itgb8 (integrin beta 8)
- Hemgn (hemogen)
- Gata3 (GATA binding protein 3)
- Racgap1 (Rac GTPase-activating protein 1)
- Tcf7 (transcription factor 7, T cell specific)
- Otud5 (OTU domain containing 5)
- Cul3 (cullin 3)
- Insm2 (insulinoma-associated 2)
- Hopx (HOP homeobox)
- Itga8 (integrin alpha 8)
- Ifrd1 (interferon-related developmental regulator 1)
- Dusp6 (dual specificity phosphatase 6)
- Il6 (interleukin 6)
- Adgrb3 (adhesion G protein-coupled receptor B3)
- Afdn (afadin, adherens junction formation factor)
- Notch2 (notch 2)
- Lamb3 (laminin, beta 3)
- Hivep3 (human immunodeficiency virus type I enhancer binding protein 3)
- Tcf7l2 (transcription factor 7 like 2, T cell specific, HMG box)
- Dmd (dystrophin, muscular dystrophy)
- Lif (leukemia inhibitory factor)
- Tdrd5 (tudor domain containing 5)
- Wnt11 (WNT family member 11)
- Cd63 (CD63 antigen)
- Id1 (inhibitor of DNA binding 1, HLH protein)
- Cdhr2 (cadherin-related family member 2)
- Slc9a1 (solute carrier family 9 (sodium/hydrogen exchanger), member 1)
- Tcf7l1 (transcription factor 7 like 1 (T cell specific, HMG box))
- Cchcr1 (coiled-coil alpha-helical rod protein 1)

Genes annotated directly: involved in, ISO (4):
Axl, Dlk1, Pmp22, Stat3

Genes annotated directly: involved in, IBA; IEA (4):
Mef2a, Cav3, Frk, Mef2c
